Organism: Mus musculus
Source: miEAA, miRTarBase mature

microRNAs (1):
- mmu-miR-3071-5p

microRNA set: Gpr4
